Organism: Drosophila melanogaster
Source: FlyBase phenotype annotations (phenotypic class, or the anatomical structure affected)

Genes whose perturbation gives this phenotype (85):
- wisp (wispy): wisp<14-1299> PMID:10747060; wisp<12-3147> PMID:10747060; wisp<11-600> PMID:10747060
- Rca1 (Regulator of cyclin A1): Rca1<G012> (embryonic stage, increased number) PMID:33112231
- dia (diaphanous): dia<5> (embryonic stage, germline clone) PMID:10751177
- ana1 (anastral spindle 1): ana1<mecB> PMID:19293139
- asl (asterless): asl<1> PMID:17935995; asl<2> PMID:11245579; asl<unspecified> PMID:11352927
- eIF4A (eukaryotic translation initiation factor 4A): eIF4A<pecan-19.6> (germline clone) PMID:23450845
- Pp4-19C (Protein phosphatase 19C): Pp4-19C<cmm> (embryonic stage, maternal effect) PMID:9570751
- Arl1 (ADP ribosylation factor-like 1): Arl1<1> PMID:16882688; Arl1<1> (embryonic stage 4) PMID:16882688
- cmet (CENP-meta): cmet<1x1> (germline clone) PMID:10893249
- Mms19 (Mms19): Mms19<EY00797> (embryonic stage, maternal effect) PMID:29361561
- Sgt1 (suppressor-of-G2-allele-of-skp1): Sgt1<c01268> PMID:19131964; Sgt1<s2383> PMID:22248825
- Fs(2)Ket (Female sterile (2) Ketel): Fs(2)Ket<4> (embryonic stage, maternal effect) PMID:11102383; Fs(2)Ket<1> (embryonic stage, maternal effect) PMID:11102383; Fs(2)Ket<3> (embryonic stage, maternal effect) PMID:11102383; 1 more
- Lis-1 (Lissencephaly-1): Lis-1<K13201> PMID:19417004; Lis-1<k11702> PMID:22764052
- Lkb1 (Lkb1 kinase): Lkb1<4A4-2> PMID:22248825
- polo (polo): polo<1> PMID:10954431; polo<11> (embryonic stage 4) PMID:18832073; polo<11> (embryonic stage 4, maternal effect) PMID:21852958
- sun (stunted): sun<unspecified> (germline clone, maternal effect) PMID:15834145
- Klp61F (Kinesin-like protein at 61F): Klp61F<07012> PMID:15367580
- numb (numb): numb<15> (somatic clone) PMID:23720047
- noix: noix<20.6> (germline clone) PMID:23450845; noix<16.5> (germline clone) PMID:23450845
- nuss: nuss<43.7> (germline clone) PMID:23450845; nuss<29.5> (germline clone) PMID:23450845
- AMPKalpha (AMP-activated protein kinase alpha subunit): AMPKα<1> PMID:22248825
- Grip91 (Gamma-tubulin ring protein 91): Grip91<S> PMID:11124805; Grip91<2> PMID:11124805; Grip91<1> PMID:11124805
- Sec5 (Secretory 5): Sec5<unspecified> (somatic clone) PMID:23720047
- Rae1 (Rae1): Rae1<Z5584> PMID:23788425
- shot (short stop): shot<3> (germ-line clone) PMID:14738730
- cfo: cfo<1> PMID:11084336
- cnn (centrosomin): cnn<HK21> PMID:17255513; cnn<E2> (embryonic stage 4) PMID:10469591; cnn<HK21> (embryonic stage 4) PMID:10469591; 1 more
- thr (three rows): thr<ΔVQ.Tag:MYC> (maternal effect) PMID:12231632
- Fmr1 (Fragile X messenger ribonucleoprotein 1): Fmr1<3> (embryonic stage) PMID:16888325
- Arpc1 (Actin-related protein 2/3 complex, subunit 1): Arpc1<R337st> (ectopic, germline clone) PMID:12007413
- Myb (Myb oncogene-like): Myb<MH107> PMID:12032301; Myb<1> PMID:12834870; Myb<2> PMID:11807028
- ana3 (anastral spindle 3): ana3<SH0558> PMID:19948479
- Aatf (Apoptosis antagonizing transcription factor): Aatf<nutmeg-21.3> (germline clone) PMID:23450845; Aatf<nutmeg-29.3> (germline clone) PMID:23450845
- SAK (Sak kinase): SAK<c06612> PMID:16326102; SAK<Ubi.GFP> PMID:18555779; SAK<c06612>; 1 more
- Pfdn2 (Prefoldin 2): Pfdn2<Δ10> (third instar larval stage) PMID:27025979
- Gorab (Golgin, RAB6 interacting): Gorab<1> (larval stage) PMID:29892014
- Wee1 (Wee1 kinase): Wee1<ES1> (embryonic cycle 13, maternal effect) PMID:16139207; Wee1<ES1> (embryonic cycle 12, maternal effect) PMID:16139207
- Plp (Pericentrin-like protein): Plp<5> PMID:15184400; Plp<s2172> PMID:15184400
- Ankle2 (Ankle2): Ankle2<A> (increased number, third instar larval stage) PMID:31735666
- CRMP (Collapsin Response Mediator Protein): Crmp<unspecified> (somatic clone) PMID:23720047
- cid (centromere identifier): cid<EGFP> (spermatogenesis, increased number) PMID:30006572; cid<Δ118.EGFP> (spermatogenesis, increased number) PMID:30006572
- Hsp83 (Heat shock protein 83): Hsp83<P582> PMID:10716925; Hsp83<9J1> PMID:10716925
- bin (biniou): bin<R22> (embryonic stage 17) PMID:35390292
- qrt (quartet): qrt<26> (maternal effect, heat sensitive) PMID:2193767
- larp (La related protein): larp<S003108> PMID:17951964; larp<1>
- Dhc64C (Dynein heavy chain 64C): Dhc64C<6-10> PMID:10444068; Dhc64C<Lab-1> PMID:11231132; Dhc64C<greco> (germline clone) PMID:11311168; 3 more
- vih (vihar): vih<ΔN-9> (oogenesis) PMID:34186008
- slmb (supernumerary limbs): slmb<crd> PMID:10996795; slmb<crd> (ectopic)
- mars (mars): mars<91> PMID:23593258; mars<91> (conditional, embryonic stage 4) PMID:19174464
- hazelnut: hazelnut<30.1> (germline clone) PMID:23450845
- swa (swallow): swa<unspecified> (embryonic stage) PMID:12431375
- ben (bendless): ben<1> (non-rescuable maternal effect) PMID:19141674
- Elys (elys): Elys<5> (embryonic cycle 1) PMID:29773558; Elys<2> (embryonic cycle 1) PMID:29773558
- RecQ5 (RecQ5 helicase): RecQ5<D1> (maternal effect) PMID:21570978
- grp (grapes): grp<unspecified> PMID:10655588; grp<fsA4> (embryonic stage) PMID:12679037; grp<06034> (embryonic stage 4) PMID:16139207
- mora (morgana): mora<c02881> (third instar larval stage) PMID:20230755
- pav (pavarotti): pav<M187> (embryonic cycle 16) PMID:9585508; pav<B200> (embryonic cycle 16) PMID:9585508
- sip2 (septin interacting protein 2): sip2<7> (larval stage, increased number) PMID:30726162
- alphaTub67C (alpha-Tubulin at 67C): αTub67C<kav-18c> PMID:15864652; αTub67C<kav-21g> PMID:15864652; αTub67C<Tom-4091> (embryonic stage) PMID:9490633; 1 more
- pbl (pebble): pbl<3> PMID:15671062; pbl<5> PMID:15671062
- jub (Ajuba LIM protein): jub<E1> (somatic clone) PMID:21402878
- nopo (no poles): nopo<Z1447> (non-rescuable maternal effect) PMID:19141674
- chb (chromosome bows): chb<mast5> (maternal effect) PMID:12034769; chb<unspecified> PMID:10899121
- inferno: inferno<ts1> (embryonic stage, heat sensitive)
- mud (mushroom body defect): mud<1> PMID:21920316; mud<f01205> (P-stage) PMID:26886796
- pim (pimples): pim<IL> PMID:15671062
- SRPK (SR Protein Kinase): SRPK<PL63> PMID:1905300
- aurA (aurora A): aurA<87Ac-5> PMID:17182870; aurA<unspecified> (embryonic stage); aurA<37> PMID:11967150; 1 more
- ATPsynbetaL (ATP synthase, beta subunit-like): ATPsynβL<e01800> (spermatogenesis, increased number) PMID:30006572
- par-1 (par-1): par-1<W3> (germ-line clone) PMID:11245586
- tacc (transforming acidic coiled-coil protein): tacc<stella592> (ectopic) PMID:16186253; tacc<1> PMID:10637228
- Invadolysin (invadolysin): Invadolysin<4Y7> PMID:15557119; Invadolysin<1> PMID:15557119
- lds (lodestar): lds<hor-rvP2> PMID:19047413
- dlg1 (discs large 1): dlg1<14> (P-stage) PMID:26886796
- nudE (nudE): nudE<39A> (increased number) PMID:19417004; nudE<39A> PMID:19417004
- Cp190 (Centrosomal protein 190kD): Cp190<ΔM.Ubi-p63E> PMID:14996941
- cashew: cashew<26.5> (germline clone) PMID:23450845; cashew<20.7> (germline clone) PMID:23450845; cashew<29.9> (germline clone) PMID:23450845; 1 more
- asp (abnormal spindle): asp<1> PMID:11870210; asp<t25> (third instar larval stage) PMID:26620907
- tho2 (tho2): tho2<macadamia-26.3> (germline clone) PMID:23450845; tho2<macadamia-47.1> (germline clone) PMID:23450845; tho2<macadamia-19.2> (germline clone) PMID:23450845; 2 more
- Gli (Gliotactin): Gli<dv3> (P-stage) PMID:26886796
- Sas-6 (Spindle assembly abnormal 6): Sas-6<c02901> PMID:17475495
- SkpA (SKP1-related A): SkpA<1> (increased number) PMID:12730292
- neb (nebbish): neb<ie1> PMID:9396743; neb<24-O> PMID:9396743; neb<93-E> PMID:9396743; 1 more
- asun (asunder): asun<d93> PMID:24333177; asun<f02815> PMID:22764052
- BicD (Bicaudal D): BicD<r5> PMID:11311168

Phenotype: centrosome
